Disease: congenital anomalies of the kidney and urinary tract 1
Species: Rattus norvegicus
Database: Alliance of Genome Resources disease annotations
Description: A congenital anomalies of the kidney and urinary tract that has material basis in heterozygous mutation in the DSTYK gene on chromosome 1q32.
Identifier: DOID:0080206
Synonyms: CAKUT1; congenital anomalies of kidney and urinary tract 1; nonsyndromic renal hypodysplasia 1; RHDNS1
Parent terms: is a congenital anomalies of the kidney and urinary tract
Evidence codes: IEA electronic annotation

Associated genes (1):
- Dstyk (dual serine/threonine and tyrosine protein kinase): implicated via orthology, IEA based on DSTYK (Hsa)
